PIKFYVE
Homo sapiens, Harmonizome dataset Pathway Commons Protein-Protein Interactions

phosphoinositide kinase, FYVE finger containing. Phosphorylated derivatives of phosphatidylinositol (PtdIns) regulate cytoskeletal functions, membrane trafficking, and receptor signaling by recruiting protein complexes to cell- and endosomal-membranes. Humans have multiple PtdIns proteins that differ by the degree and position of phosphorylation of the inositol ring. This gene encodes an enzyme (PIKfyve; also known as phosphatidylinositol-3-phosphate 5-kinase type III or PIPKIII) that phosphorylates the D-5 position in PtdIns and phosphatidylinositol-3-phosphate (PtdIns3P) to make PtdIns5P and PtdIns(3,5)biphosphate. The D-5 position also can be phosphorylated by type I PtdIns4P-5-kinases (PIP5Ks) that are encoded by distinct genes and preferentially phosphorylate D-4 phosphorylated PtdIns. In contrast, PIKfyve preferentially phosphorylates D-3 phosphorylated PtdIns. In addition to being a lipid kinase, PIKfyve also has protein kinase activity. PIKfyve regulates endomembrane homeostasis and plays a role in the biogenesis of endosome carrier vesicles from early endosomes. Mutations in this gene cause corneal fleck dystrophy (CFD); an autosomal dominant disorder characterized by numerous small white flecks present in all layers of the corneal stroma. Histologically, these flecks appear to be keratocytes distended with lipid and mucopolysaccharide filled intracytoplasmic vacuoles. Alternative splicing results in multiple transcript variants encoding distinct isoforms.[provided by RefSeq, May 2010] (NCBI Entrez Gene Database, 200576)

Link: http://www.ncbi.nlm.nih.gov/gene/200576
Set type: interacting protein
Association: protein-protein associations from low-throughput or high-throughput protein-protein interaction data
Measurement: association by data aggregation

Genes (228):
SUMO1, CLCC1, TRAP1, SEC22B, RFC3, RPL3, FAR1, ATAD3A, MED13L, AKT1, VAC14, MDN1, NLRX1, APMAP, CYB5R3, DHRS7B, MON2, VAT1, MOGS, PHGDH, UBE3C, DNAJA2, XPO1, MED16, SLC25A3,
COMT, ATP1B3, PPP6C, MED4, NSDHL, RAB14, HEATR1, MED25, MED13, NDUFS3, DDB1, BCAP31, XPO5, HM13, TBC1D15, TFRC, COPB2, NOMO1, RDH13, TRIP13, ACSL3, ARFGEF2, MED24, CYP51A1, KLHDC2,
FAF2, CDK19, CANX, SLC7A5, RAB5B, HAX1, PGRMC2, RAB5C, SCO2, YWHAQ, EPHX1, TOMM70, ATP1A1, ATP5F1C, AKAP8L, LPCAT1, TUFM, RAD23B, STT3B, TUBB4B, RAB8A, POLR2B, PRKDC, ESYT2, DNAJB12,
DDOST, MED14, RAB7A, HLA-C, GOLGA2, PYCR2, SEC61A1, SMC1A, ARFGEF1, RPN1, DHCR7, AFG3L2, TMEM161A, CLPTM1, MED9, ATR, TIMM50, RAI14, COPB1, ATP2A2, BCL6, YWHAZ, ACSL4, POLR2A, RAB11A,
NUP93, SRP72, NCLN, RAB2A, AUP1, ATP5F1A, MTX1, TRAFD1, DYNC1LI2, MED26, LRRC59, HUWE1, HADHA, IPO8, HSPA1B, TTI1, ATP5F1B, AGPS, TMX1, TM9SF4, CAPRIN1, SPAG5, IPO7, PGAM5, ESYT1,
SPTLC1, SCAMP3, ATP2B4, RABEPK, DYNC1LI1, SRPRB, TUBA1C, CCNC, MED17, MED12, MTDH, PTPN1, PTGES2, RAB4A, YWHAG, EMD, LETM1, MED23, FDFT1, GNPAT, RTN4, STT3A, UNC45A, PTOV1, MED20,
ACSL1, APP, NRF1, RPL14, CLPB, GDPD1, GLUD1, TMED9, GCN1, CLPX, DNAJA1, SCCPDH, HACD3, NUP210, KPNA2, MED8, NOP58, PRKAR2A, NUP205, DDX20, AIFM1, TNPO1, TRIM28, COPA, LMBR1,
RAB6A, LMAN2, SPTLC2, ALDH3A2, SACM1L, ATP5PO, DYNC1H1, PGRMC1, ATP5PB, NDUFS2, SMC3, HSD17B12, CAD, MED15, TBCD, B3GNT1, SGK1, YME1L1, SUCLA2, DHRS7, SRP68, CSTF1, NIPSNAP1, YWHAE, WRNIP1,
SLC25A5, CERS1, FANCD2, HECTD1, ATAD3B, CIP2A, RDH11, HSPA8, LRPPRC, MED27, PSMC6, UBC, DPM1, VCP, RUVBL1, ARL8B, PPT1, HSPD1, SUMO2, GPAT4, OSBPL8, DYNC1I2, YWHAB, SLC3A2, TOR1AIP1,
TUBA1B, SCFD1, MED29
